Drugs and their targets in the Therapeutic Target Database (DSigDB)
Organism: Homo sapiens

Cocaine muriate: inhibitor of SLC6A4, SLC6A3
CHEMBL59821: drug s of SLC6A9; blocker of SLC6A9
allylestrenol: drug s of SLC6A9; blocker of SLC6A9
SSR-504734: drug s of SLC6A9; blocker of SLC6A9
Bitopertin: drug s of SLC6A9; blocker of SLC6A9
CHEMBL180966: drug s of SLC6A9; blocker of SLC6A9
2-Amino-2-indancarboxylic acid: inhibitor of SLC7A5
2-Aminotetralin-2-carboxylic acid: inhibitor of SLC7A5
CHEMBL372051: inhibitor of SLC9A1
CHEMBL364735: inhibitor of SLC9A1
CHEMBL192690: inhibitor of SLC9A1
EIPA: inhibitor of SLC9A1
CHEMBL425186: inhibitor of SLC9A1
Cariporide mesylate: inhibitor of SLC9A1
CHEMBL233862: inhibitor of SLC9A1
CHEMBL192634: inhibitor of SLC9A1
(2-oxooxolan-3-yl)azanium: inhibitor of SLC9A1
CHEMBL233863: inhibitor of SLC9A1
Cariporide: inhibitor of SLC9A3, SLC9A1
CHEMBL539413: inhibitor of SLC9A3, SLC9A1
CHEMBL303297: inhibitor of SLC9A3, SLC9A1
CHEMBL294815: inhibitor of SLC9A3, SLC9A1
Hoe-694: inhibitor of SLC9A3, SLC9A1
CHEMBL62468: inhibitor of SLC9A3, SLC9A1
CHEMBL61273: inhibitor of SLC9A3, SLC9A1
CHEMBL62469: inhibitor of SLC9A3, SLC9A1
Eniporide: inhibitor of SLC9A3, SLC9A1
GNF-Pf-2272: inhibitor of SMAD3, MPI
fluorescein: inhibitor of SMAD3, SLC22A6
Vismodegib: drug s of SMO
LY2940680: drug s of SMO
CHEMBL496013: inhibitor of SMO
1059734-66-5: inhibitor of SMO; drug s of SMO
CYCLOPAMINE: inhibitor of SMO
Erismodegib: drug s of SMO
CHEMBL2088034: inhibitor of SMPD4; drug s of SMPD4
CHEMBL36514: inhibitor of SORD
ZOPOLRESTAT: inhibitor of SORD, AKR1A1, AKR1B1
Phenoxodiol: inhibitor of SPHK1, SPHK2; drug s of SPHK1, SPHK2
CHEMBL572686: inhibitor of SPHK1, SPHK2
